# METFORMIN

Organism: Homo sapiens
Source: Harmonizome dataset DGIdb Drug Targets 2026
Set type: drug
Association: protein-drug associations by data aggregation and curation
Measurement: association by data aggregation

A member of the class of guanidines that is the 1,1-dimethyl derivative of biguanide. (Chemical Entities of Biological Interest Ontology, CHEBI_6801)

Genes (54):
ARFGEF3, SRR, PRPF31, CBARP, CPA6, FMO5, PRKAG1, PRKAG3, NBEA, MEF2A, PPARGC1B, SLC22A3, MEF2D, ITLN2, PRKAG2, ADIPOR2, CAPN10, HNF1B, PRKAB2, PRKAB1, SLC2A2, SLC19A3, SLC47A1, CSMD1, SLC29A4,
SLC47A2, TCF7L2, PRKAA2, STK11, PKLR, TSC1, ABCC8, KCNJ11, ACACB, GCK, FKBP1A, PRKAA1, IL1B, GCG, NR1I2, IGF1R, MAP2K1, HRAS, PPARA, BDNF, KRAS, NRAS, PTEN, PPARG, PIK3CA,
FLT3, EGFR, MTOR, IDH1

Link: https://dgidb.org/results?searchType=drug&searchTerms=METFORMIN
